gaa
Homo sapiens, Harmonizome dataset GeneRIF Biological Term Annotations

glucosidase, alpha; acid. This gene encodes acid alpha-glucosidase, which is essential for the degradation of glycogen to glucose in lysosomes. Different forms of acid alpha-glucosidase are obtained by proteolytic processing. Defects in this gene are the cause of glycogen storage disease II, also known as Pompe's disease, which is an autosomal recessive disorder with a broad clinical spectrum. Three transcript variants encoding the same protein have been found for this gene. [provided by RefSeq, Jul 2008] (NCBI Entrez Gene Database, 2548)

Set type: biological term
Association: gene-biological term associations from literature-supported statements describing functions of genes
Measurement: association by literature curation

Genes (10):
CTLA4 GAA APTX MGAM FGB TNF CTCF DNMT3L FXN CYP2R1
